Gene list: LINC01410
Species: Homo sapiens
Database: Enrichr library lncHUB lncRNA Co-Expression
Set type: genes whose expression correlates most with the named gene across public RNA-seq samples
Resource: https://amp.pharm.mssm.edu/lnchub/

Genes (100):
- RSKR (ribosomal protein S6 kinase related)
- GOLGA8Q (golgin A8 family member Q)
- MPHOSPH9 (M-phase phosphoprotein 9)
- RASGRP2 (RAS guanyl releasing protein 2)
- HNRNPH1 (heterogeneous nuclear ribonucleoprotein H1)
- CSF3R (colony stimulating factor 3 receptor)
- PARVG (parvin gamma)
- NUTM2G (NUT family member 2G)
- MYO1F (myosin IF)
- SPN (sialophorin)
- TSPAN32 (tetraspanin 32)
- CD33 (CD33 molecule)
- GAB3 (GRB2 associated binding protein 3)
- OGT (O-linked N-acetylglucosamine (GlcNAc) transferase)
- NPIPB8 (nuclear pore complex interacting protein family member B8)
- DENND3 (DENN domain containing 3)
- ADGRE2 (adhesion G protein-coupled receptor E2)
- RGS18 (regulator of G protein signaling 18)
- EBLN2 (endogenous Bornavirus like nucleoprotein 2)
- C11orf21 (chromosome 11 open reading frame 21)
- INPP5D (inositol polyphosphate-5-phosphatase D)
- TEC (tec protein tyrosine kinase)
- MPO (myeloperoxidase)
- FAM186B (family with sequence similarity 186 member B)
- CARD8 (caspase recruitment domain family member 8)
- MIS18BP1 (MIS18 binding protein 1)
- NAIP (NLR family apoptosis inhibitory protein)
- NCKAP1L (NCK associated protein 1 like)
- SPDYE21 (speedy/RINGO cell cycle regulator family member E21)
- ARL17B (ARF like GTPase 17B)
- NPIPB9 (nuclear pore complex interacting protein family member B9)
- RGL4 (ral guanine nucleotide dissociation stimulator like 4)
- ZNF333 (zinc finger protein 333)
- IRAK3 (interleukin 1 receptor associated kinase 3)
- NPIPB5 (nuclear pore complex interacting protein family member B5)
- NPIPB2 (nuclear pore complex interacting protein family member B2)
- CEACAM4 (CEA cell adhesion molecule 4)
- ATG16L2 (autophagy related 16 like 2)
- KMT2D (lysine methyltransferase 2D)
- ARRDC5 (arrestin domain containing 5)
- SIRPB2 (signal regulatory protein beta 2)
- GAPT (GRB2 binding adaptor protein, transmembrane)
- GOLGA8R (golgin A8 family member R)
- BIN2 (bridging integrator 2)
- NPIPB6 (nuclear pore complex interacting protein family member B6)
- P2RX1 (purinergic receptor P2X 1)
- WDFY2 (WD repeat and FYVE domain containing 2)
- LINGO3 (leucine rich repeat and Ig domain containing 3)
- DOCK2 (dedicator of cytokinesis 2)
- CLEC12A (C-type lectin domain family 12 member A)
- TSSK4 (testis specific serine kinase 4)
- SLC22A16 (solute carrier family 22 member 16)
- MACROH2A1 (macroH2A.1 histone)
- S100PBP (S100P binding protein)
- SPDYE2B (speedy/RINGO cell cycle regulator family member E2B)
- LRRC37A2 (leucine rich repeat containing 37 member A2)
- RASGRP4 (RAS guanyl releasing protein 4)
- SEC31B (SEC31 homolog B, COPII component)
- NFE2 (nuclear factor, erythroid 2)
- DNAH1 (dynein axonemal heavy chain 1)
- ZNF70 (zinc finger protein 70)
- TMEM71 (transmembrane protein 71)
- LRRC37A (leucine rich repeat containing 37A)
- PRAM1 (PML-RARA regulated adaptor molecule 1)
- P2RY8 (P2Y receptor family member 8)
- VSTM1 (V-set and transmembrane domain containing 1)
- SPDYE2 (speedy/RINGO cell cycle regulator family member E2)
- S100Z (S100 calcium binding protein Z)
- ITGA4 (integrin subunit alpha 4)
- BTBD18 (BTB domain containing 18)
- TXK (TXK tyrosine kinase)
- LYL1 (LYL1 basic helix-loop-helix family member)
- DOK3 (docking protein 3)
- FLT3 (fms related receptor tyrosine kinase 3)
- DOCK8 (dedicator of cytokinesis 8)
- ZNF439 (zinc finger protein 439)
- GOLGA8H (golgin A8 family member H)
- CNTRL (centriolin)
- GPR174 (G protein-coupled receptor 174)
- HACD4 (3-hydroxyacyl-CoA dehydratase 4)
- SPDYE6 (speedy/RINGO cell cycle regulator family member E6)
- GOLGA8K (golgin A8 family member K)
- GOLGA8O (golgin A8 family member O)
- LRRC37B (leucine rich repeat containing 37B)
- RAB44 (RAB44, member RAS oncogene family)
- HSH2D (hematopoietic SH2 domain containing)
- POLG2 (DNA polymerase gamma 2, accessory subunit)
- AGO4 (argonaute RISC component 4)
- PRSS57 (serine protease 57)
- ARL17A (ARF like GTPase 17A)
- ZNF169 (zinc finger protein 169)
- NKTR (natural killer cell triggering receptor)
- PIK3R6 (phosphoinositide-3-kinase regulatory subunit 6)
- CCDC200 (coiled-coil domain containing 200)
- TEX52 (testis expressed 52)
- PLCB2 (phospholipase C beta 2)
- ZNF852 (zinc finger protein 852)
- SPDYE9 (speedy/RINGO cell cycle regulator family member E9)
- ATP8B4 (ATPase phospholipid transporting 8B4 (putative))
- ZMYM6 (zinc finger MYM-type containing 6)
